# SKF-91488

Organism: Homo sapiens
Source: Probes & Drugs

Targets (6):
- ALDH1A1 (aldehyde dehydrogenase 1 family member A1): biochemical pActivity 4.6
- CHRM1 (cholinergic receptor muscarinic 1): biochemical pActivity 8.25
- FFP: biochemical pActivity 4.2
- HNMT (histamine N-methyltransferase): inhibitor
- HSD17B10 (hydroxysteroid 17-beta dehydrogenase 10): biochemical pActivity 5.2
- LEF: biochemical pActivity 4.9
